7SK snRNA binding
Danio rerio, Gene Ontology annotations

Binding to a 7SK small nuclear RNA (7SK snRNA).

Identifier: GO:0097322
Synonyms: 7SK small nuclear RNA binding
Parent terms: is a snRNA binding
Aspect: molecular function
Evidence codes: IBA biological aspect of ancestor; ISS sequence or structural similarity

Genes annotated directly (2):
- hexim1 (HEXIM P-TEFb complex subunit 1): enables, IBA
- larp7 (La ribonucleoprotein 7, transcriptional regulator): enables, ISS
